Organism: Drosophila melanogaster
Source: FlyEnrichr library GO Biological Process GeneRIF Predicted zscore
Set type: genes predicted for the term from their co-expression with genes already linked to it

Genes (77):
Rbp, fwe, rg, brp, Vha100-1, comt, Appl, CASK, Sdc, ps, Atpalpha, side, Schip1, unc-104, Pde6, Gfrl, Ggamma1, Snap25, shi, Hs3st-A, Sik2, Mob2, nSyb, Oamb, Cow,
Syt4, stmA, dlg1, Cadps, mGluR, Rab3, Alk, lap, Octalpha2R, norpA, rut, anchor, CaMKII, List, Syt1, Actbeta, futsch, Nep3, bdl, Nlg2, Lar, gzl, Shal, cpo, fred,
bchs, Dap160, 5-HT2B, Plc21C, Dif, Cds, Aplip1, eys, sgg, unc-13, Galphao, Atg1, Ace, ths, alphaSnap, wit, Amph, PKD, Pur-alpha, Tusp, Lpin, wnd, nwk, miple1, tau,
tow, Syn

Gene list: vesicle fusion (GO:0006906)
